microRNA set: NONHSAG008639
Species: Homo sapiens
Database: miEAA, NPInter mature

microRNAs (4):
hsa-miR-374c-5p, hsa-miR-369-3p, hsa-miR-655-3p, hsa-miR-6866-3p
